RNA-mediated gene silencing (GO:0031047)
Homo sapiens, miEAA, GO Annotations indirect mature

microRNAs (549):
hsa-miR-6852-5p, hsa-miR-6165, hsa-miR-6870-5p, hsa-miR-6794-5p, hsa-miR-7-1-3p, hsa-miR-548o-5p, hsa-miR-548h-5p, hsa-miR-1229-3p, hsa-miR-10b-3p, hsa-miR-548j-5p, hsa-miR-10b-5p, hsa-miR-4729, hsa-miR-4646-5p, hsa-miR-3187-3p, hsa-miR-3120-5p, hsa-miR-31-3p, hsa-miR-664a-5p, hsa-miR-5010-5p, hsa-miR-6125, hsa-miR-6512-3p, hsa-miR-215-3p, hsa-miR-367-5p, hsa-miR-1343-3p, hsa-miR-2682-3p, hsa-miR-6773-3p,
hsa-miR-6742-3p, hsa-miR-516b-3p, hsa-miR-761, hsa-miR-520g-3p, hsa-miR-124-3p, hsa-miR-658, hsa-miR-6838-5p, hsa-miR-548ay-5p, hsa-miR-204-3p, hsa-miR-4739, hsa-miR-6841-3p, hsa-miR-374b-3p, hsa-miR-4639-3p, hsa-miR-148a-3p, hsa-miR-5002-5p, hsa-miR-619-5p, hsa-miR-4533, hsa-miR-4723-5p, hsa-miR-625-5p, hsa-miR-1227-3p, hsa-miR-181c-5p, hsa-miR-516a-3p, hsa-miR-4701-5p, hsa-miR-497-3p, hsa-miR-3654,
hsa-miR-892c-5p, hsa-miR-8081, hsa-miR-19b-3p, hsa-miR-6511b-5p, hsa-miR-652-3p, hsa-miR-548y, hsa-miR-4436a, hsa-miR-627-3p, hsa-miR-103b, hsa-miR-4744, hsa-miR-548ap-3p, hsa-miR-154-3p, hsa-miR-6893-3p, hsa-miR-573, hsa-miR-6765-5p, hsa-miR-129-5p, hsa-miR-4776-5p, hsa-miR-4430, hsa-miR-372-3p, hsa-miR-548b-5p, hsa-miR-3130-5p, hsa-miR-548az-5p, hsa-miR-3934-5p, hsa-miR-939-3p, hsa-miR-744-3p,
hsa-miR-4665-5p, hsa-miR-4295, hsa-miR-891a-3p, hsa-miR-4731-5p, hsa-miR-6820-5p, hsa-miR-6754-3p, hsa-miR-4433a-3p, hsa-miR-4256, hsa-let-7e-5p, hsa-miR-7-2-3p, hsa-miR-519e-3p, hsa-miR-107, hsa-miR-31-5p, hsa-miR-3133, hsa-miR-3616-5p, hsa-miR-16-5p, hsa-miR-524-5p, hsa-miR-512-3p, hsa-miR-6887-5p, hsa-miR-1267, hsa-miR-4659a-3p, hsa-miR-497-5p, hsa-miR-6797-5p, hsa-miR-17-3p, hsa-miR-93-5p,
hsa-miR-3940-5p, hsa-miR-301b-3p, hsa-miR-3664-5p, hsa-miR-6730-3p, hsa-miR-5000-3p, hsa-miR-4714-5p, hsa-miR-5685, hsa-miR-6756-5p, hsa-miR-4524a-3p, hsa-miR-495-3p, hsa-miR-4509, hsa-miR-5693, hsa-miR-17-5p, hsa-miR-3652, hsa-miR-33a-5p, hsa-miR-449c-3p, hsa-miR-4464, hsa-miR-5094, hsa-miR-4263, hsa-miR-5089-5p, hsa-miR-15b-5p, hsa-miR-181b-5p, hsa-miR-487a-3p, hsa-miR-143-5p, hsa-miR-6825-5p,
hsa-miR-4753-5p, hsa-miR-3658, hsa-miR-3144-5p, hsa-miR-505-5p, hsa-miR-1255a, hsa-miR-423-3p, hsa-miR-373-3p, hsa-miR-370-3p, hsa-miR-3667-3p, hsa-miR-4666a-5p, hsa-miR-185-5p, hsa-miR-223-5p, hsa-miR-33b-5p, hsa-miR-6757-3p, hsa-miR-6868-3p, hsa-miR-181a-5p, hsa-miR-34c-3p, hsa-miR-548t-3p, hsa-miR-6793-5p, hsa-miR-130b-3p, hsa-miR-6879-3p, hsa-miR-1825, hsa-miR-6875-3p, hsa-miR-6077, hsa-miR-6803-5p,
hsa-miR-5698, hsa-miR-5588-5p, hsa-miR-21-5p, hsa-miR-362-3p, hsa-miR-452-3p, hsa-miR-548ar-5p, hsa-miR-548bb-5p, hsa-miR-548ab, hsa-miR-3688-3p, hsa-miR-4799-3p, hsa-miR-3175, hsa-miR-6863, hsa-miR-5697, hsa-miR-20a-5p, hsa-miR-186-3p, hsa-miR-132-3p, hsa-miR-3613-3p, hsa-miR-126-5p, hsa-miR-423-5p, hsa-miR-526b-3p, hsa-miR-891b, hsa-miR-4522, hsa-miR-4667-5p, hsa-miR-378a-5p, hsa-miR-125b-5p,
hsa-miR-3619-5p, hsa-miR-6888-3p, hsa-miR-302a-5p, hsa-miR-195-3p, hsa-miR-7847-3p, hsa-miR-103a-3p, hsa-miR-3124-3p, hsa-miR-548ae-5p, hsa-miR-195-5p, hsa-miR-3619-3p, hsa-miR-6509-5p, hsa-miR-504-5p, hsa-miR-183-5p, hsa-miR-4423-5p, hsa-miR-4803, hsa-miR-6895-5p, hsa-miR-186-5p, hsa-miR-6751-5p, hsa-miR-302c-5p, hsa-miR-4799-5p, hsa-miR-491-3p, hsa-miR-548k, hsa-miR-548n, hsa-miR-6769a-5p, hsa-miR-3649,
hsa-miR-6808-5p, hsa-miR-6829-3p, hsa-miR-4252, hsa-miR-95-5p, hsa-miR-4643, hsa-miR-6795-5p, hsa-miR-561-3p, hsa-miR-6819-3p, hsa-miR-3672, hsa-miR-181b-3p, hsa-miR-1297, hsa-miR-548t-5p, hsa-miR-6750-5p, hsa-miR-3126-3p, hsa-miR-548s, hsa-miR-4692, hsa-miR-548aq-5p, hsa-miR-1911-5p, hsa-miR-3197, hsa-miR-3666, hsa-miR-4537, hsa-miR-623, hsa-miR-92a-2-5p, hsa-miR-1286, hsa-miR-6849-3p,
hsa-miR-93-3p, hsa-miR-4756-5p, hsa-miR-6127, hsa-miR-513a-5p, hsa-miR-6719-3p, hsa-miR-2467-3p, hsa-miR-18a-5p, hsa-miR-299-5p, hsa-miR-520h, hsa-miR-944, hsa-miR-559, hsa-miR-211-5p, hsa-miR-766-5p, hsa-miR-302a-3p, hsa-miR-646, hsa-miR-6836-5p, hsa-miR-1256, hsa-miR-302d-3p, hsa-miR-6133, hsa-miR-6822-5p, hsa-miR-520d-3p, hsa-miR-578, hsa-miR-548as-5p, hsa-miR-7162-5p, hsa-miR-466,
hsa-miR-2115-5p, hsa-miR-4511, hsa-miR-3121-3p, hsa-miR-329-5p, hsa-miR-504-3p, hsa-miR-548am-5p, hsa-miR-412-3p, hsa-miR-192-5p, hsa-miR-4785, hsa-miR-939-5p, hsa-miR-6804-5p, hsa-miR-5010-3p, hsa-miR-2113, hsa-miR-513b-5p, hsa-miR-15a-5p, hsa-miR-4781-3p, hsa-miR-5589-5p, hsa-miR-8054, hsa-miR-330-3p, hsa-miR-6721-5p, hsa-miR-6754-5p, hsa-miR-424-5p, hsa-miR-3690, hsa-miR-3691-3p, hsa-miR-5187-5p,
hsa-miR-4306, hsa-miR-4507, hsa-miR-873-5p, hsa-miR-8063, hsa-miR-4775, hsa-miR-130a-3p, hsa-miR-1976, hsa-miR-197-3p, hsa-miR-548an, hsa-miR-18b-5p, hsa-miR-6873-5p, hsa-miR-149-3p, hsa-miR-4722-3p, hsa-miR-4784, hsa-miR-32-5p, hsa-miR-302b-3p, hsa-miR-8085, hsa-miR-221-3p, hsa-miR-548i, hsa-miR-484, hsa-miR-4659b-3p, hsa-miR-8064, hsa-miR-764, hsa-miR-2277-3p, hsa-miR-1249-5p,
hsa-miR-588, hsa-miR-6763-5p, hsa-miR-4794, hsa-miR-3150b-3p, hsa-miR-1252-5p, hsa-miR-23b-3p, hsa-miR-3192-5p, hsa-miR-4307, hsa-miR-1193, hsa-miR-631, hsa-miR-16-2-3p, hsa-miR-515-3p, hsa-miR-548w, hsa-miR-3918, hsa-miR-548c-5p, hsa-miR-4526, hsa-miR-520c-3p, hsa-miR-6072, hsa-miR-6734-3p, hsa-miR-8088, hsa-miR-4519, hsa-miR-4514, hsa-miR-4742-5p, hsa-miR-548v, hsa-miR-4779,
hsa-miR-5692a, hsa-miR-4653-5p, hsa-miR-6755-3p, hsa-miR-200b-3p, hsa-miR-4705, hsa-miR-34c-5p, hsa-miR-215-5p, hsa-miR-148b-3p, hsa-miR-4270, hsa-miR-1321, hsa-miR-4755-3p, hsa-miR-187-5p, hsa-miR-6785-5p, hsa-miR-1-5p, hsa-miR-519d-3p, hsa-miR-210-3p, hsa-miR-4795-5p, hsa-let-7a-5p, hsa-miR-92b-5p, hsa-miR-500b-3p, hsa-miR-3908, hsa-miR-4465, hsa-miR-4728-5p, hsa-miR-454-3p, hsa-miR-99a-5p,
hsa-miR-101-5p, hsa-miR-520a-3p, hsa-miR-6792-5p, hsa-miR-3942-5p, hsa-miR-6877-3p, hsa-miR-7157-5p, hsa-miR-548e-5p, hsa-miR-152-3p, hsa-miR-548aa, hsa-miR-6506-5p, hsa-miR-145-3p, hsa-miR-3064-5p, hsa-miR-602, hsa-miR-106b-5p, hsa-miR-4294, hsa-miR-320a-3p, hsa-miR-6878-5p, hsa-miR-6864-3p, hsa-miR-5586-5p, hsa-miR-5193, hsa-miR-6747-3p, hsa-miR-888-3p, hsa-miR-4314, hsa-miR-200c-3p, hsa-miR-1207-5p,
hsa-miR-542-5p, hsa-miR-759, hsa-miR-5006-3p, hsa-miR-4703-5p, hsa-miR-6827-5p, hsa-miR-4525, hsa-miR-8485, hsa-miR-485-5p, hsa-miR-7-5p, hsa-miR-221-5p, hsa-miR-548au-5p, hsa-miR-6727-3p, hsa-miR-4328, hsa-miR-4476, hsa-miR-6891-3p, hsa-miR-802, hsa-miR-153-5p, hsa-miR-4795-3p, hsa-miR-548c-3p, hsa-miR-26b-5p, hsa-miR-1255b-5p, hsa-miR-4510, hsa-miR-382-3p, hsa-miR-376a-3p, hsa-miR-6883-5p,
hsa-miR-30a-5p, hsa-miR-1298-3p, hsa-miR-4495, hsa-miR-7109-5p, hsa-miR-4420, hsa-miR-6791-3p, hsa-miR-3151-5p, hsa-miR-3684, hsa-miR-8055, hsa-miR-3663-5p, hsa-miR-193b-3p, hsa-miR-4700-5p, hsa-miR-520d-5p, hsa-miR-6777-3p, hsa-miR-6794-3p, hsa-miR-654-5p, hsa-miR-548p, hsa-miR-744-5p, hsa-miR-4435, hsa-miR-4719, hsa-miR-3660, hsa-miR-605-3p, hsa-miR-4720-5p, hsa-miR-583, hsa-miR-18a-3p,
hsa-miR-6715b-5p, hsa-miR-301a-3p, hsa-miR-214-3p, hsa-miR-125a-3p, hsa-miR-3910, hsa-miR-10a-5p, hsa-miR-576-5p, hsa-miR-3620-3p, hsa-miR-4310, hsa-miR-6832-3p, hsa-miR-6720-5p, hsa-miR-6504-5p, hsa-miR-6758-5p, hsa-miR-222-3p, hsa-miR-6884-5p, hsa-miR-6074, hsa-miR-3941, hsa-miR-548d-5p, hsa-miR-520b-3p, hsa-miR-6131, hsa-miR-204-5p, hsa-miR-4722-5p, hsa-miR-4766-3p, hsa-miR-603, hsa-miR-548av-5p,
hsa-miR-4441, hsa-miR-6889-5p, hsa-miR-1197, hsa-miR-627-5p, hsa-miR-548a-5p, hsa-miR-6781-5p, hsa-miR-1250-3p, hsa-miR-92a-1-5p, hsa-miR-593-5p, hsa-miR-7111-5p, hsa-miR-6766-5p, hsa-miR-3661, hsa-miR-6777-5p, hsa-miR-6501-5p, hsa-miR-940, hsa-miR-3120-3p, hsa-miR-4716-3p, hsa-miR-548ad-5p, hsa-miR-5688, hsa-miR-122-5p, hsa-miR-4682, hsa-miR-6505-3p, hsa-miR-1304-3p, hsa-miR-5582-5p, hsa-miR-937-5p,
hsa-miR-8073, hsa-miR-4690-3p, hsa-miR-541-3p, hsa-miR-302e, hsa-miR-4668-3p, hsa-miR-4269, hsa-miR-1275, hsa-miR-26a-5p, hsa-miR-1295a, hsa-miR-4755-5p, hsa-miR-506-5p, hsa-miR-486-3p, hsa-miR-6130, hsa-miR-4748, hsa-miR-106a-5p, hsa-miR-6129, hsa-miR-6769b-5p, hsa-miR-548at-5p, hsa-miR-6856-3p, hsa-miR-30d-5p, hsa-miR-3135b, hsa-miR-510-3p, hsa-miR-7106-5p, hsa-miR-5186, hsa-miR-335-5p,
hsa-miR-671-5p, hsa-miR-617, hsa-miR-548ak, hsa-miR-590-3p, hsa-miR-8089, hsa-miR-29b-1-5p, hsa-miR-4699-3p, hsa-miR-590-5p, hsa-miR-149-5p, hsa-miR-520e-3p, hsa-miR-3616-3p, hsa-miR-4482-5p, hsa-miR-4644, hsa-miR-543, hsa-miR-3150a-3p, hsa-miR-4308, hsa-miR-6783-3p, hsa-miR-6876-5p, hsa-miR-329-3p, hsa-miR-6807-5p, hsa-miR-6515-5p, hsa-miR-6893-5p, hsa-miR-3973, hsa-miR-3921, hsa-miR-548l,
hsa-miR-3680-3p, hsa-miR-181b-2-3p, hsa-miR-20b-5p, hsa-miR-6837-3p, hsa-miR-506-3p, hsa-miR-6811-5p, hsa-miR-33b-3p, hsa-miR-429, hsa-miR-6499-3p, hsa-miR-6731-5p, hsa-miR-4763-3p, hsa-miR-1343-5p, hsa-miR-184, hsa-miR-548b-3p, hsa-miR-302c-3p, hsa-miR-765, hsa-miR-6132, hsa-miR-548ap-5p, hsa-miR-19a-3p, hsa-miR-181d-5p, hsa-miR-6856-5p, hsa-let-7b-5p, hsa-miR-455-5p, hsa-miR-660-3p
